Factor: ELF4 (E74 like ETS transcription factor 4) (part 3 of 3)
Species: Homo sapiens
Database: GTRD 20.06
Method: at least one ChIP-seq meta-cluster of the factor in the promoter, -1000 to +100 bp from the transcription start site

Bound genes, continued:
MBD1, SNORD84, UBQLN4, SNHG11, CD164, MTMR12, HNRNPUL1, PIGL, MUL1, RPL28, ZNF347, TXNDC17, DCAF7, POC1A, PNPLA4, ACVR1, TTK, PREPL, NAT1, TMEM223, CPEB4, TTC3, UTP23, ACTR1B, SLC35A4,
ZFAND3, WDR37, GOLGA5, PPP1R12B, TRMT1, CYB561D2, PTRH1, ATXN7L3B, ENSG00000270024, APPL2, AL158835.2, ENSG00000280331, VAC14, BCDIN3D-AS1, PEF1, MOSPD2, NUTM1, MAIP1, HEXA, UBL5, POLR3D, RAB4B, DYNLT2, ENSG00000278991, HSP90AB1,
ZNF343, AC092944.1, ENSG00000228782, BIRC2, DNAAF9, LINC00652, RAP2A, ENSG00000119812, SQOR, TSNAX, FGGY, RILP, TMEM216, AL137802.2, DMXL1, ADCK5, SERTAD1, ENSG00000283138, SAMD4B, RPL22L1, AC126175.2, ENSG00000167774, AC007950.2, ATP2C1, SDF4,
COQ4, AC096536.2, CHCHD5, GNL2, USP1, MAGEA12, PSMA1, PIGT, PRR14L, TRIM33, IGF2BP1, SPG21, HAUS8, ANKRD42, SCYL2, PMAIP1, ZSWIM8, RSL24D1, HSPA8, WASHC2A, MAP2K6, MIR22HG, PSD4, DIDO1, CBLN3,
ZNF101, RPL9, HNRNPF, CUTA, ENSG00000229862, UBFD1, PDCD6, TMBIM6, RAB18, ENSG00000171570, MALAT1, TVP23B, DCBLD2, ENSG00000262001, ZNF140, NCDN, METTL23, CHMP5, UPF2, ENSG00000272693, Z99774.1, PTK2B, EOLA2-DT, NUDT1, ANKRD31,
DDX39B, SP2, WDR5B-DT, NCLN, VPS11, ENSG00000268400, ZBTB20, MMACHC, RBAK, ZNF20, PIH1D1, CASC2, PLAA, FBXL19-AS1, GOLGB1, METTL14-DT, AC093916.1, LOC100996660, CLDN12, AQR, PIK3CA, ENSG00000272459, R3HDM2, ZNF717, TULP4,
AL031432.3, TMEM167A, TXNDC12, RBBP5, SASS6, XRN2, DERL2, C9, TK2, NOL8, FCRLB, EIF2AK4, FZD9, ARB2A, NUDCD3, PARPBP, AC015795.1, DBF4B, ALKBH6, CTTN, DDX49, MCM8, CCDC142, DNAAF6, TMEM167B-DT,
LAMTOR2, MON1B, ANAPC4, ENSG00000259826, CTSC, RPS10-NUDT3, SLC35E1, CZIB, MON2, SEC61B, ENSG00000228702, DAB1, ENSG00000233720, BRD2, TMED7-TICAM2, DDIAS, ZNF547, DHFR2, PHF12, TMED8, LOC105377134, AARSD1, CTNNB1, MOB1A, TDP2,
ENSG00000230658, LINC01270, B3GALNT2, STK4-DT, TMEM203, N4BP1, AZI2, USP48, RPL17-C18orf32, TRMT5, BZW2, ZFC3H1, ENSG00000274322, NBR1, ENSG00000272741, NR1H2, TRIM41, POR, HNRNPA0, NOC3L, FAM222A, HIGD2B, RNU5B-1, CDC25C, MSL2,
MRPS2, RPL5, RCBTB2, ITGB7, TATDN1, RABEP2, POLG-DT, PYROXD1, TYW3, AC008734.2, DYNC1I2, ARMC7, SLC28A2-AS1, FASTKD1, GTF2A1, EXOSC1, AL138831.2, GAR1-DT, TRAF6, PEX6, CYREN, CZIB-DT, RNU6-92P, FAM32A, ZNF142,
UBE2V1, AC092171.4, AGPAT1, AAAS, UPRT, ZNF641, AGAP3, LOC124903031, TRIP12, IFITM1, STX2, VPS4A, ENSG00000120341, TSN, COX5B, NDUFA7, GEMIN8, ENSG00000247699, ENY2, CHURC1, RCBTB1, P2RY1, ENSG00000272277, POP4, BX323046.1,
PRORP, SORBS1, ADGRE5, MTHFD2, GOLT1B, ENSG00000261235, PCBP1, SUPT5H, TTF2, ZBTB11, C6orf120, RDH10-AS1, SYS1, ZBTB26, ETS2, POLR3B, TOR1A, ZDHHC16, TPM3P9, PDE4DIPP6, ZPR1, HNRNPA1, LDHA, ALKBH5, SPEN,
ZNF579, FBXO45, NR0B2, ENSG00000282870, ENSG00000224988, CBX3, MIIP, SNF8, RAG1, STK36, ITFG2-AS1, GTSE1, PURB, TSSK6, SNHG17, ACOX3, CDKAL1, ZNF513, EXOC4, SDF2, TSTD3, DPH2, ATP6V1G2, RCAN3, RPL7A,
ZNF213, SHISA5, MAP1S, MIR4664, CPSF2, THBS4, FNDC3A, HIGD2A, ENSG00000256128, S100A1, ENSG00000229988, ZNF407-AS1, DCAF6, USP31, ASB8, IRF3, ENSG00000261067, ENSG00000255508, ZNF148, VTA1, ECH1, MINDY2-DT, MKKS, LMF2, FBXO32,
EEF1A1P23, ZKSCAN5, TMEM38A, TBX6, ZBED5, ST6GAL1, PPIL2, TSPYL2, DZANK1, ZNF879, SDHB, ZNF787, FBXO48, TMEM254, POLG, FAXDC2, INTS14, KLHL8, EIF5, ARFIP1, RPL29, RPL36A-HNRNPH2, C1orf174, OXR1, TMEM204,
LINC00958, PRR12, HIGD1A, CANT1, SLC35B1, LAMTOR5, EIF3M, RPL21P96, LRIF1, WDR74, NUP214, C22orf46P, PARGP1, MCCC2, ENSG00000260519, SNX19, GPATCH4, GPN1, RIOK2, RABAC1, ZNF630, MED17, DEPDC5, PPIEL, ULK4,
ITPRIP, SAXO6, SLC45A4, ENSG00000283590, NDC1, SNX5, ENSG00000250299, DEK, TRAPPC2B, CAMTA2, GDAP1, TNS2-AS1, DPM3, ZSCAN29, ZBTB6, RNU2-63P, ENSG00000272677, MNT, SNX3, DPP8, ENSG00000255234, AC114730.1, SLIRP, CCSER2, ENTR1,
PRPF38A, GON7, FANCL, DDX51, KLHL7, LARS1, ENSG00000269054, RNFT1-DT, DDX56, ABCF1, ERP44, VPS25, AL020997.2, ANKRD27, SNORD14E, RPS20, PABPC1, MRPL13, HSD17B4, ENSG00000266929, EBAG9, FOXA3, GPHRB, MCL1, ARF3,
TTC41P, RTCA, ZNF724, GRB2, TPTE2-AS1, CUL7, TSGA10, ZNF334, ENSG00000237499, CEP131, LOC101929408, GNAI3, QPCTL, DSTYK, TIGD4, ENSG00000272556, UBXN2B, SLC2A3, ATP23, PROX1, FIS1, ITGB3BP, BTN2A2, ARL6, EPS8L1,
ZNF845, E2F8, WTAP, TRMT6, DHPS, RABIF, RRAGC-DT, MBD2, AC025442.1, SPSB3, CARS1, THAP7, NARF, TMEM186, TNS2, NSA2, PPM1B, CDK10, RNF167, MBD5, THRAP3, ENSG00000272525, PHACTR4, CLHC1, TMF1,
TIMELESS, N4BP2L2, OSBPL9, LOC105370061, RALB, RHEB, LENG8, PIK3CA-DT, YME1L1, PPP2R5B, RAB11B, ZNF566-AS1, LIN37, SIN3A, RPL32, AC145207.2, DNM2, KLHL21, GADD45A, RNF6, SCARNA2, NARS1, PHPT1, APOBEC3B, OSER1,
ENSG00000260608, ENSG00000259595, PRKD1, ENSG00000283352, FAM76B, COQ6, ATP8B1-AS1, INTS7, NDUFA1, ZNF318, ZNF235, MAGOHB, NUP42, H2BC7, TACC3, SLC43A3, ING4, NEIL1, COPS7A, AC004895.1, ZNF234, ZNHIT6, PSMD14, CEP164, ZNF217,
RBAK-RBAKDN, LINC01194, DNAJC1, EDC3, TRMT2A, CDH24, CD101-AS1, ARHGAP12, CTNNBL1, SLC25A15, CD55, FAM174C, RPS5, INAFM1, GPS2, ENSG00000278013, ABCC5, DNAJB12, EME2, CCNB3, PHLPP1, KIFC3, CIAO1, ID4, TMEM69,
POLE3, CTH, ENSG00000259053, ENSG00000261761, PNPLA6, HYPK, HMOX2, VCF2, C9orf72, CYB5D2, ZBED5-AS1, SCAP, TSR1, BTK, SF3B6, ANKRD36, PAXBP1-AS1, ENSG00000228327, SEM1, XPO1, OS9, SRBD1, ENSG00000271918, IL5, LEMD3,
NCBP1, MYO3B-AS1, DDX19B, RNF187, ZSWIM1, SLC9A6, LOC100996437, FAM193A, ZCWPW2, ANKRD40, KAT6A, WDR75, ZNF674-AS1, MRPL32, FAM111A, ENSG00000156273, CCDC66, TTI2, CENPU, ZNF586, CEP95, UROS, GLE1, SNHG33, COA3,
AP001180.2, TRUB2, STK16, RBM42, RABL3, TMEM260, KRR1, LCMT2, ENSG00000245281, NOL12, CSNK1G2, ENSG00000200084, SUPT4H1, ZNF691, CUL2, TGOLN2, S100A13, MICU2, RANGAP1, ZCCHC24, EOLA1-DT, CHEK1, KDM6A, MAGEH1, TEDC1,
AC018450.1, MRPL19, TRMT10A, TCEANC2, CTDNEP1, MIR4530, LOC124902280, NOL10, ENSG00000269580, QSOX1, HPS1, AC015912.3, DYNC1LI1, OSBPL8, LOH12CR2, ENSG00000269590, SELENON, LEMD2, LOC105375523, ITGB1, UBL3, UNC13D, SLC25A16, SNX8, BECN1,
DMTF1-AS1, COX10, SNAPC2, TCF4, FAM162A, RAB25, RNF26, PDCD6IPP2, ENSG00000257221, APLP2, C9orf78, YBX1, HNRNPAB, AL353708.3, ZFYVE16, RDH13, PCBP2, RINL, RTN4, TARBP2, ENSG00000237021, WDTC1, ZFP37, DNAAF19, NFKB2,
HSF1, ASXL2, ST3GAL2, SLC16A5, SLC38A2, ENSG00000280035, COPB2-DT, MIR4482, COIL, ENSG00000279114, BAD, CWC15, TRIM29, PHKB, ENSG00000270344, AF213884.3, CCDC25, ZEB2, CPB2-AS1, NCAPD2, AMOTL1, CFAP119, ZNF326, EFCAB14, DAP3,
DNAI4, RAMAC, MAU2, UTP14A, AIMP2, PTMA, AC023509.3, USP39, TREX1, ING1, PSMB3, CA13, GON4L, E2F3, PRDX2, PIGO, ENSG00000196741, TAF10, DCP1B, NUP35, ZNF432, ANAPC13, ENSG00000248092, TMEM184C, DUSP19,
AGL, PCNP, MIR146B, AC231533.1, ZNF207, H4C3, FLJ38576, NFKBIL1, ATP8A1, SNORD14D, EDEM2, AL354919.2, BRD8, WWP2, ASB16-AS1, AC074044.1, MPC2, RAB27A, TSC22D4, PPP1R13L, STMP1, RNF166, PRKAB1-AS1, AP001160.3, ENSG00000254483,
LUC7L, RGS6, ZNF16, ASH2L, AP003419.2, NBPF11, AC027307.1, GPALPP1, KLC4, TRAIP, ABCE1, SNORD96A, HYAL2, RIOX1, GIHCG, MAPK7, TNFSF9, CEP76, MAF1, SLC52A2, MAP2K1, AASDH, MIR191, ENSG00000281873, BTF3,
SRP9, RNF38, CCT6P1, DNAJC24, ZFYVE27, PSMB7, MINDY3, ENSG00000279140, TMUB2, ATF7-NPFF, ENSG00000214900, THOC2, AC007250.1, EIF3L, TMEM91, CAPN1, ZNF606, HAX1, SPHK2, ENSG00000226445, PIPOX, CC2D1A, ALPK1, ZNF468, VPS41,
ENSG00000273015, CCT3, DARS2, VCPKMT, MRPS35, PCGF1, DEDD2, ANKRD42-DT, ACTN1, TXNDC9, SHOX2, MED18, CCNQ, COASY, VRK1, ENSG00000144455, GTF3C3, ENSG00000227543, LINC00339, DDA1, FBXO28, ENSG00000125514, RELN, RFESD, ZNF687,
ATP6V1G2-DDX39B, ENSG00000265257, TXN2, KANSL3, MCMBP, HACL1, LRRC61, SLC25A1, TTF1, RBMX2, TUBA1C, DPP9, ENSG00000224358, CFAP36, ITGAV, THYN1, MCTS1, ENSG00000280161, CUTC, ENSG00000253320, SECISBP2L, POLR1C, ZNF578, ANAPC10, BCL10,
LAMP1, NECAB3, EIF1AD, SACK1G, ENSG00000255432, TM9SF1, ARL5A, AC009086.2, UBIAD1, MIR5091, TRIAP1, TBC1D2, GINS4, NUP62CL, THAP2, ZNF277, ENSG00000272647, RPL6, OGFR, RPL34, MTIF2, LARP1BP2, ENSG00000260156, MRPS23, NR1H3,
SLC7A6OS, LAMA2, NBN, ZNF319, SLC71A3P, RALGAPA2, ZNF816, RIOK3, SLC4A2, COPB2, MIR548I1, ENSG00000247324, SERINC4, PC, ERCC5, CDKN2C, BLTP2, ENSG00000257818, ZNF500, ZNF397, CRACR2B, PARP6, ENSG00000259130, MIR31HG, PSMC5,
ARPP19, FRG1, PSMD13, AC136475.3, DDX24, SNORA78, NEK4, ZNF646, NSUN5, LYRM7, BAIAP2-DT, POLR2H, CACNB3, NFIA, TAF1C, RNA5SP146, AC006449.6, LOC124902769, AHSP, HCFC1, RNVU1-21, NSFL1C, LINC02482, XNDC1N, FCSK,
DPP3, TMEM258, CBLB, EPS8L2, ENSG00000277444, MTF2, CDK5RAP2, ENSG00000260352, CHCT1, RAB40C, TBX20, STARD10, TMEM222, KCTD13, MED15, AC084211.1, TRMT11, AL139035.1, KBTBD6, ATP11A, MYL6, NT5C3A, MAPK8IP3, ANAPC15, ENSG00000249572,
EMC9, AC016773.1, ARID2, ENSG00000261423, AL020996.1, DBR1, PLRG1, ENSG00000223635, LOC105379109, RPS4X, MTRR, APOBEC3C, ENSG00000237436, ABCD3, TERF2, DELE1, DSCR4, AC006213.2, PLEKHJ1, ZBTB43, AC104435.2, SLC35A3, NUDT13, TSC1, DDX53,
THAP7-AS1, UQCRB-AS1, TANK, CABYR, CLSPN, ENSG00000268364, ENSG00000197912, ALDH9A1, STON2, ENSG00000115239, RTBDN, ENSG00000223899, CATSPER2P1, PGP, OSBP, PRSS30P, LINC00520, DIAPH1, THAP5, GPR199P, SLC38A12, TXN, IER3, NLRP2, PARP2,
VILL, PRDM10, ZNF616, ZNF514, URM1, TAF1A, ZCRB1, PET100, CATSPERD, DCAF12, GHITM, ENO1, CD53, ITFG2, ENSG00000163156, UQCRC2, UHMK1, ANXA4, AL590705.1, TOMM40, RNF126, BRF2, PEX3, KCTD10, FERMT3,
DHX57, CCDC28A, METTL18, ERH, CEBPG, MRPL16, SETD6, TXNDC15, HPS3, FDXR, CFAP298, TSNAX-DT, ENSG00000254732, DAND5, ZNF721, CSAD, HMGN1, B3GAT3, TYW5, USP38, RAD51D, CFAP95, ENSG00000272869, CFLAR, RHBDD2,
ZNF451, NCKAP5L, RSPRY1, BORCS8, UGGT2, LUC7L2, FICD, NAT10, PPP2R5E, VPS16, MCUR1, ZDHHC6, MIR3939, SLC60A2, AC008763.1, CNOT8, SYCP2L, ENSG00000273269, UBE2L3, DNM1, SDHD, POLR1HASP, SPATA1, SLC25A11, RDH11,
CEP83-DT, STK11IP, ENSG00000268133, AIMP1, SEC24AP1, PNPLA8, TNNI3, CBX2, LTA4H, LINC00869, PPP4C, ENSG00000223478, TEX2, SAR1A, DNAI1, RSF1, AL358472.4, COPA, ABHD10, THAP6, USP38-DT, CXCL2, RBM10, ENSG00000225880, MAGEB1,
GDAP2, SRSF2, HAUS4, SLC9B1, GALK2, IL17RD, CTC1, TBC1D10A, AP3B1, BCDIN3D, IFI16, ENSG00000256591, LINC00240, TMEM161A, MFSD1, SDR39U1, C18orf32, ZNF782, PFAS, METTL2A, RAB11A, ZNF280D, FRAT2, MAPK1IP1L, SBDSP1,
LZTFL1, AC007603.1, GAK, PYCR2, SNORA13, NEAT1, GOT1-DT, ANLN, CSDE1, ARPC1B, ENSG00000280571, RNU5A-1, ZNF485, MIR548I4, KNSTRN, ENO1-AS1, ATF4, ZNF264, ZNF594-DT, RPL36AL, ANKIB1, ZHX1, LHPP, PHF13, ATXN7L1,
CLU, NNT, PIGG, AC019254.1, ENSG00000144785, MRPS22, ZFP69, ENDOV, MAP3K12, PANK3, NUDT7, HOXB4, NBAS, FAM228B, JRK, MRE11, MAZ, FHIP2B, YAE1-DT, NCBP2, DDX19A-DT, ARFIP2, MIR5188, WDR24, KIAA2013,
NUDT6, ENSG00000263809, ENSG00000281010, CEP170, UBXN1, ARPC5, RPAP3, LPXN, NAGPA, ENSG00000228323, LZTR1, RNF115, ERBIN, SKIC8, RBIS, H2AC17, BCS1L, TP53, H2AX, NOPCHAP1, ENSG00000257355, ZDHHC4, MTPN, PRAME, AP4E1,
PWP1, DHX16, ATP6V0B, PRKN, B3GNT2, ENSG00000278773, HDGF, CDC6, RSPH3, GLUD1P2, AP2B1, KIAA0825, RPL34-DT, TMED10, FAAP20, RNU6-975P, SEC14L1, PIH1D2, ENSG00000215838, ZW10, NSMCE1, LINC03011, WASHC2FP, SLC60A2-DT, TAGAP-AS1,
HSPD1, ENSG00000279407, TACO1, RPL26L1-AS1, SERINC5, MED8, SLC25A25, CLPX, MUC12, HSPA9, LSM1, PSMA6, PIGW, MIGA1, TMTC3, TTLL11, ZNF212, ZNF28, ZNF570, ZNF300, RNU6ATAC, ETV4, FAM138E, LONP2, ENSG00000224063,
ZNF585A, BKGD, PHRF1, ANXA2R-AS1, TTL, CHMP4A, ARMH4, CYB561, PIP4K2C, DNAH8, ACOX1, ZAR1L, TBC1D17, ENSG00000254699, CT45A10, PELP1-DT, H2AC8, CEP89, PNPLA7, TOP3A, CORO7, HIVEP1, FSAF1, RN7SL496P, ENSG00000273433,
CHST14, FRRS1, NDUFS3, NPTN-IT1, TMEM127, ENSG00000265342, MED19, NCEH1, DCPH1, FAM120B, NDUFB2P1, TSSC4, NSMCE2, RPL3, SREK1, ENSG00000132204, CITED2, BCAS3, PABPC4, SPATA4, STAG2, AL360012.1, TMEM248, KIAA0319L, RNU2-6P,
UPP2, FLVCR1, TEFM, AC245052.1, ENSG00000280426, VKORC1, MBD6, SNRPC, ARV1, TFB1M, NSUN5P1, CDK8, PIAS2, PANK4, PPP3CB-AS1, ZNHIT2, PSRC1, AC023347.1, G2E3, ZNF213-AS1, PNP, ZNF19, LOC100507250, EIF4A1, AC126696.1,
CLCN6, LARP4, RABEPK, UQCC6, RAPGEF6, HTRA2, LOC124904631, DRC7, SELENOOLP, ZNF251, BCLAF1, LIG4, RWDD2B, PPP6R1, ELOC, MIR4736, C8G, TMEM9B, MLEC, ZFP14, ZNF772, SIRT4, DNAJC13, ACP2, CACYBP,
RNASEK, FYRD1, IDI1, SFR1, STX16, LINC01144, CDK6, HIST1H3B, RPS3A, SYS1-DBNDD2, MRPL47, GEMIN6, NARF-AS2, SLC30A6-DT, UBL7, MRPL24, TMEM209, PSMD3, ABRAXAS2, COX14, SSX3, ZNF436-AS1, RSRP1, RPL11, LENG1,
ZNF181, SEC61G-DT, ENSG00000254929, EEF2K, RBBP7, ANKRD13C, NUDCD2, ENSG00000280530, C1D, LY6S-AS1, MARK2, DHX33, CCNDBP1, POLB, IDH3A, PFN1, FBXO15, AC073842.2, CCDC121, EHMT1, MIR1205, SBNO2, UBE2E1, C22orf23, FANCB,
IMPDH2, SBNO1-AS1, NSMCE1-DT, SPATA33, MYO9B, DALRD3, USP3, ZNF384, ENSG00000234494, IRAK4, SSBP1, AC026191.1, ANAPC5, FADD, ZNF182, RBM18, DNAJC28, RTN4IP1, FAM21EP, MTERF1, BCL2L2-PABPN1, TPP1, TIMM9, COG8, MYL6B,
IL23R, ERGIC3, ZNF554, PROCA1, DGCR8, PMPCB, SLC25A42, URI1, NDUFB7, TAF7, RAB5A, LOC101926907, EIF4ENIF1, SNORD104, F2RL3, STOML2, GUCD1, ENTPD3-AS1, ENSG00000258082, AC010327.5, AC093512.1, OAS3, CENPT, SMNDC1, DDX50,
SLC2A9, FEN1, ENSG00000227775, RCCD1, AHSA1, EIF2B5, PPP3R1, NAV2, RNF44, SYT5, FIRRE, REXO2, GDF9, MIR4706, ENSG00000228274, PGAM5, TASP1, ASAH1, PAFAH1B2, MATN1-AS1, KAT8, BMS1P4-AGAP5, PPM1G, NFKBIE, ERBB2,
AC024575.1, EMC1-AS1, KAT6B, IRAK1, NCKAP1L, MIR4999, ZNF417, TSLIG3B, BBS4, SAMSN1, ENSG00000267334, AP1G2, NDUFS2, RHAG, AC016027.1, BLTP3B, TMIGD3, GID8, PHF8, ZNF219, BLOC1S5, ENSG00000237971, MUS81, INTS8, LINC01647,
ETFDH, PSMC6, JUN, METTL25, TYMS, ENSG00000237978, NOP10, SMARCC1, SYK, SKIC2, LINC00528, REV3L, GSTK1, LRRC41, ENSG00000272662, SLC39A14, PLEKHM1, ENSG00000260778, LOC124900372, FSIP1, TAX1BP1, MRPL54, ZNF189, ENSG00000274760, ENSG00000215146,
ENSG00000272645, UGGT1, FAF1, ERI3, BAG1, CDK11A, COX16, NDUFB1, PPIE, DDX5, ENSG00000251298, ZNF528-AS1, COPS7B, ZWILCH, ZSCAN16, HMGN4, YBX3, ARGLU1, DDX6, RAB1A, PGM2, PPP2R3C, COG4, LYRM1, MTHFSD,
GSTZ1, ANAPC2, XKR9, YWHAE, RPL13A, ANKMY2, CTDSP2, TXLNA, RNASET2, ARMC5, PIK3R1, NAGK, EME1, AC135012.2, SELENOK, BRAF, ENSG00000279257, ARHGEF11, PNN, ZNF274, RPLP2, ZSCAN32, ZNF623, SEC23IP, NOS3,
PRKACA, RPE, WDR76, GDI2, KDM5A, MYADM, GLRX5, GPSM3, PLCD1, POLR1A, UBE2D1, RN7SL2, ZNF225, CASP8, SRA1, LZIC, SPIN2B, LINC01353, SYNJ2BP-COX16, NR2C2, MDH1B, ENSG00000261002, TELO2, ZNF230-DT, PDE6D,
JSRP1, RPL37, KCNK9, PFDN5, WDR11-DT, AP3S2, BET1L, FZD1, GUF1, AC135048.3, UPF3A, PIK3CD, H2BC17, LINC00523, MCM5, PHF23, TRIM59-IFT80, PAICS, ZHX1-C8orf76, EFHC1, PTPN18, MIR4638, PHF1, DPM1, MYBL1,
CREM, BUD31, SHOC2, CDC26, SLC35E2B, SOCS7, PHB1, MPDU1-AS1, NMRK1, SUPT6H, GPATCH11, LIN7C, ACOT13, HYCC2, SMARCAD1, SRSF3, TMEM67, ENSG00000275011, LOC124902629, ABT1, GDF5, ZFPM1, AFG2A, PAAF1, RCL1,
LINC01169, CARHSP1, ATP6V1C1, EAPP, AL161756.1, FARSA, ENTREP3, CDK13, EGLN3, AL139412.1, RBM39, ENSG00000261071, MORF4L1, FIG4, WARS2, IFRD2, PSMA5, SPTLC1, PPP1R3F, VPS4B, LMTK3, TROAP, VPS53, ITGB1BP1, FARSB,
SAT1-DT, ZNF239, BOD1, METTL14, EFCAB6-DT, MRPL1, TSACC, DPEP1, ABCB8, MTIF3, SNORD101, FBXL9P, TMEM128, ACAA1, ZNF441, ZNF766, SARNP, SMIM20, ZRANB2-DT, TCOF1, CSTF1, MIR4650-1, MYO15A, SNRPF, ISY1-RAB43,
MDM4, PRMT5, ARMCX5-GPRASP2, B4GALT1-AS1, SF3B3, DIPK2A, KNTC1, SEC61A1, ZNF780B, AP003354.1, FOXRED1, ABCD4, LENG8-AS1, NDUFAF8, WDR12, SYNJ1, AL390066.1, SKIC3, C7orf25, ZNF418, TOX4, MTERF3, CDK2AP2, AC005972.1, SNRPG,
E2F2, Metazoa_SRP, LINC01694, ZMYND8, SSR2, ENSG00000240050, MYL12B, FOXRED2, ENSG00000248795, NDUFA3, POM121C, SLMAP, NDE1, TMEM218, MIR548I2, PEPD, UBA5, EGR3, SPINK1, ENSG00000242337, KRCC1, TRNAU1AP, GORAB-AS1, GLTC1, CCDC144NL,
HMGN2, PHTF1, GEN1, CD69, TBCCD1, RNU6-1276P, LINC02572, CRTC3-AS1, FBXO9, RABGAP1L, RPS27L, HIF1A-AS3, KATNB1, MTX2, ENSG00000180385, SENP7, SNORD58B, PGK1, DPY30, ENSG00000282682, RPL15, MYRF, HOXC5, SIRT6, GORAB,
CYP20A1, GAS2L1, LOC105374655, TTLL12, RBM26, TM2D1, WEE1, ZNF749, TRPC4AP, TMCO1, CDKN2AIP, CTB-30L5.1, JUNB, PPP1R12A, USP24, CNTD1, APOBEC3G, Z82198.1, CHFR, GTPBP3, CD70, SNORA50C, ZNF529-AS1, PLCL1, POLR2I,
SLC22A15, WDR59, LOC101927572, LTBP4, SLC25A4, EPIC1, ENSG00000247199, FUNDC1, UBR4, DZIP3, ZFHX3-AS1, ANKRD11-AS2, ZNF43, ENSG00000188002, AC131235.3, AL627171.1, MCM6, LY6G5B, LMBR1L, NUP107, WDR46, ENSG00000254860, IFT74, AP3B2, AC125494.1,
DORIP1, WFDC3, ZFYVE28, AL356488.2, TM4SF19-AS1, CDCA3, ZNF48, YRDC, HNRNPH1, RPS23, ATG14, SND1, TPM4, SNRPE, TDG, PRKAB1, TSSC2, RPL10, RAB21, ENSG00000271040, LIAS, RPTOR, TRIM16L, TSTD2, ENSG00000234961,
ZBED8L, HPS5, CCDC28A-AS1, EGFL7, GAS5, ENSG00000279691, SNX11, ZNF490, ENSG00000257433, SCYL3, MRGBP, RNU4-2, UBAC2-AS1, ENSG00000249345, C15orf62, ENSG00000227014, FPR1, PEX14, ENSG00000277324, TCEA2, AC022916.1, ZNF37BP, TTC8, SNHG12, ENSG00000176912,
DCUN1D5, SPAST, PLEC, TIMM8B, RFC3, AC073508.3, SMIM13, SNORD25, AC008875.1, PRPF4, ZNF850, RAC1, NDOR1, ENSG00000272663, FIBP, ERGIC2, MIR3155A, DNAJB9, IFI35, ARID3B, CCDC47, RNF146, RPL19, ZNHIT1, SLC38A10,
CCDC86, EEF2, CEP57L1, GPRC5A, UBAC1, DNAJC7, ATG16L2, BLOC1S6, LRP3, MAP3K7, RPL35, SNHG25, ZNF136, AAR2, TWNK, DNAJB4, YIPF5, LYSMD1, GRN, CSNK2A1, KDM1A, ENSG00000262633, NTAN1, SNU13, MAN2A1,
LDAH, KLHL22, SPACA5, CBFB, COX10-DT, COPG1, COX7B, DGKE, SACK1A, CUL5, RTRAF, LIMS1, ZNF626, ATP13A1, CCZ1P1, AC004908.2, SLC27A5, TMEM179B, SALL2, ENSG00000269388, GNL3L, SUGT1P4-STRA6LP-CCDC180, ENSG00000196605, C8orf76, TLR1,
APOBEC3F, SEC31A, PPIL1, AC005342.1, ZNF510, FLNA, MAP1A, UXT, RABGAP1, ENSG00000272524, ENSG00000275645, RFPL4B, PPP6C, KIF9, TAF8, AURKAIP1, C18orf54, GLCCI1, SLC39A4, EMC7, SLC2A1, NDUFAF5, SPPL2A, ENSG00000260565, MRPL22,
NUCB1-AS1, RAB3GAP1, HERPUD1, AMPD2, ZNF254, AC245014.3, CDC37L1, ENSG00000227799, BRD9, ECD, CREBBP, ENSG00000275785, ZNF710, MYL12A, CSNK1A1, KDM3A, HAVCR2, LDHB, UBAP2L, PAPOLG, STAT6, TSLIG1, PUM1, NUCLEOLIN, ABI1,
FAM124B, ENSG00000235189, MRPL3, ZNF816-ZNF321P, RPGRIP1, KCTD2, MCM3AP, CHCHD2, ELP6, AIP, HHEX, TMEM232, MTMR4, DNAJB14, PUF60, RN7SL1, GTF3C2, NUP160, SPATS2, ADAR, HBE1, PKMYT1, THOC6, RFC4, WBP2,
ARIH1, ITFG1, GNPDA1, CBR4, DCAF4, ZCCHC9, DGUOK, TRIM21, SDAD1, PLA2G6, APOBR, TAGLN2, MAN2C1, SNORD48, MFF, SNX30-DT, SHPRH, SMUG1, SARS2, SS18L2, DIAPH3, ORAI3, ALG8, ENSG00000188185, AP1B1,
PRDM10-DT, SHC4, MIS18BP1, PPP1R10, VPS33B, PSMF1, ENSG00000224467, C20orf96, SLC67A1, LOC102723324, SNRPB, RNF185, POT1, PSME3IP1, ENSG00000231793, COQ5, ENSG00000258038, AC096920.1, PIMREG, PPP1CC, PICALM, PLOD3, SNTG2, TTC23, POLDIP2,
TTI1, ENSG00000259080, RPL23AP8, FKBP1A, ACOT8, RNU6-210P, RARS2, RUFY3, TWF2-DT, SFT2D3, ENSG00000226933, SLC35B3, DTL, MIRLET7I, RPS3, AP5M1, LINC00856, C11orf65, AC025766.1, ZC3H18, HLA-DMB, ZNF688, FUT6, PIDD1, TIMM23B,
ALKBH3, ZSCAN12, INTS13, CIAO3, ECE2, PPP1R8, MED28-DT, PELP1, PIK3CG, AP2S1, ZNF285, CCDC22, RANBP10, PLS1, ZFAS1, ELK3, TECPR1, TPI1P2, PIM2, GABARAP, ENSG00000273537, MRPS18C, HERPUD2, FBXO25, OR10W1,
PHF2, EDC4, CIRSR, ANKRD49, ENSG00000224616, EHD1, B3GNT5, ZNF791, ACAD10, ENSG00000248101, LOC102723831, ZNF267, ENSG00000268858, NDUFS8, LINC01012, ENSG00000277602, AP000894.4, CRAMP1, ZC3H13, GTSE1-DT, LINC00383, TIMMDC1, ESRRA, ENSG00000275656, ENSG00000279300,
CNEP1R1, HERPUD2-AS1, SNORD27, TMOD3, TIMP1, CCDC117, SAP30BP, AP4M1, INTS1, MED4, WDHD1, CPSF7, BORCS7, FBXW9, ANKRD17, RNU2-4P, OXSM, RPLP0, KIAA1586, RBKS, ERI2, PLAC8, UIMC1, JUND, CDK12,
CTSB, CDIPT, POLR2K, SUGP2, MIR1284, EXO1, CEP41, PARP3, MIX23, LONP1, STYXL1, BRCA1, CASKIN2, DEPDC4, SUPT16H, EBNA1BP2, HUWE1, TPGS1, ENSG00000258568, CCDC126, PKN1, GHRL, MLLT10, CTR9, FAM13A,
PDPR2P, UBP1, NAXD, ENSG00000230258, NR2F2, WBP4, EIF3H, GABBR1, PPID, STOM, AL590385.1, SLC39A1, RNVU1-26, TMBIM4, ENSG00000261832, MCAT, RIOK1, CCNG2, C8B, RBM7, GTF2F1, RAB2B, CCT8, AC012181.1, NLRP1,
PSMB1, LINC00477, CETN3, CCDC61, ENSG00000269026, EXOC8, DPH3, RALGAPB, ICAM1, SCAND3, YIF1B, OXSR1, ZNF112, IGF1R, AHSA2P, CNOT11, COA5, ZNF493, PTRH2, UNC45A, ENSG00000272980, KCTD7, TUT1, PIK3C3, FRG1HP,
AC010325.2, NECTIN2, OPRL1, ENSG00000270136, PSMD10, MID1IP1, VASP, SLC25A6, PRCC, TRAK2, AC011445.2, GPHRA, ARPC2, TRIP13, ENSG00000258790, ENSG00000228288, MZF1, UNK, ACTL8, RPL38, GTF2F2, BMS1P4, TATDN3, AC142472.1, OXNAD1,
AGBL5-AS1, MIR1289-1, ANKHD1-EIF4EBP3, NTHL1, MANBAL, TIGD7, SUCO, ENSG00000225511, PPIL4, MGST2, RABGGTA, IQANK1, MARS2, MRPL2, WDR45, SFT2D1, ZBTB38, PXN-AS1, TMC6, KIF5C, RWDD1, MR1, IRGQ, ENSG00000276991, BRWD3,
RPL23A, PRKCSH, NUBP2, ALG3, SPDL1, AC087190.2, NDUFB8, SRRT, AC005785.1, LTK, KPNB1, STX10, ZNF837, PPAT, ZNF3, AC009570.1, ITPR1-DT, UBA52, ZNF24, NPRL2, UBR7, LRRC59, SNORA57, SH2B1, FKBP2,
TMEM138, NR3C1, ENSG00000273331, ZFAND2A-DT, ANKRD54, MZT1, LOC388282, ETF1, ISLR2, C11orf24, TMEM79, SLC39A6, RPL32P3, CCNE1, GNPAT, KLRG1, DDIT4, AP001267.4, ZNF800, ENSG00000215067, CENPL, ORC1, DCAF8, TEX14, ENSG00000141858,
ENSG00000273432, NOP56, FAM149B1, AIFM1, RNU4-1, MLH1, TMEM11-DT, ZNF557, CLEC16A
